Organism: Homo sapiens
Source: Harmonizome dataset GO Biological Process Annotations
Set type: biological process
Association: gene-biological process associations from curated gene annotations
Measurement: association by literature curation

Genes (31):
- DRD5 (dopamine receptor D5)
- AGTR1 (angiotensin II receptor type 1)
- HSD11B2 (hydroxysteroid 11-beta dehydrogenase 2)
- OXTR (oxytocin receptor)
- CORIN (corin, serine peptidase)
- EDN3 (endothelin 3)
- NCALD (neurocalcin delta)
- EDN2 (endothelin 2)
- PLCB3 (phospholipase C beta 3)
- SLC4A5 (solute carrier family 4 member 5)
- DRD3 (dopamine receptor D3)
- DDAH1 (dimethylarginine dimethylaminohydrolase 1)
- AVPR1B (arginine vasopressin receptor 1B)
- NOX1 (NADPH oxidase 1)
- AGT (angiotensinogen)
- SERPINF2 (serpin family F member 2)
- ACE (angiotensin I converting enzyme)
- RPS6KA2 (ribosomal protein S6 kinase A2)
- RASL10B (RAS like family 10 member B)
- ACE2 (angiotensin converting enzyme 2)
- CYBA (cytochrome b-245 alpha chain)
- GSK3A (glycogen synthase kinase 3 alpha)
- NOS3 (nitric oxide synthase 3)
- AVPR1A (arginine vasopressin receptor 1A)
- AGTR2 (angiotensin II receptor type 2)
- EDN1 (endothelin 1)
- AVPR2 (arginine vasopressin receptor 2)
- CYP11B2 (cytochrome P450 family 11 subfamily B member 2)
- ECE1 (endothelin converting enzyme 1)
- RNLS (renalase, FAD dependent amine oxidase)
- ENPEP (glutamyl aminopeptidase)

Gene set: regulation of systemic arterial blood pressure
The process that modulates the force with which blood travels through the systemic arterial circulatory system. The process is controlled by a balance of processes that increase pressure and decrease pressure. (Gene Ontology, GO_0003073)
Link: http://amigo.geneontology.org/amigo/term/GO:0003073
